Disease: Saethre-Chotzen syndrome
Species: Homo sapiens
Database: Rat Genome Database disease ontology annotations
Description: An acrocephalosyndactylia that has material basis in a genetic mutation in the TWIST1 gene which results in premature fusion located in skull.
Identifier: DOID:14768
Synonyms: acrocephalosyndactylies, type 3; acrocephalosyndactylies, type III; acrocephalosyndactyly III; acrocephalosyndactyly type III; ACS3; ACS III
Parent terms: is a autosomal dominant disease; is a acrocephalosyndactylia
Evidence codes: EXP inferred from experiment; IAGP association of genotype and phenotype; ISS sequence or structural similarity

Genes annotated directly (4):
- TWIST1 (twist family bHLH transcription factor 1): EXP from CTD PMID:11474656; IAGP from ClinVar; IAGP from OMIM; 26 more
- FGFR2 (fibroblast growth factor receptor 2): IAGP from ClinVar; IAGP from OMIM; IAGP from ClinVar PMID:10067911; 9 more
- LOC129998021: IAGP from ClinVar PMID:28492532
- FGFR3 (fibroblast growth factor receptor 3): IAGP from ClinVar PMID:10053006
